Organism: Caenorhabditis elegans
Source: WormEnrichr library GO Biological Process AutoRIF
Set type: genes linked to the term through PubMed papers that mention both

Genes (28):
- ceh-22 (Homeobox domain-containing protein;Homeobox protein ceh-22)
- daf-16 (Forkhead box protein O)
- dli-1 (Dynein light intermediate chain)
- dma-1 (LRRCT domain-containing protein)
- dsh-1 (DiSHevelled related)
- egl-20 (Protein Wnt)
- F15E6.3 (Glycine-rich cell wall structural protein)
- hst-3.1 (Sulfotransferase domain-containing protein)
- hst-3.2 (Sulfotransferase domain-containing protein)
- kpc-1 (Furin-like protease kpc-1)
- lim-6 (LIM/homeobox protein lim-6)
- lin-17 (Frizzled-4)
- lin-44 (Abnormal cell lineage protein 44)
- madd-2 (E3 ubiquitin-protein ligase TRIM9)
- mig-1 (Frizzled-4)
- pha-2 (Homeobox protein HEX homolog pha-2)
- pha-4 (Defective pharyngeal development protein 4)
- prkl-1 (LIM zinc-binding domain-containing protein)
- rab-10 (Ras-related protein Rab-10)
- sax-1 (Serine/threonine-protein kinase sax-1)
- sax-7 (Fibronectin type-III domain-containing protein;Neuroglian)
- sup-26 (RRM domain-containing protein)
- unc-116 (Kinesin heavy chain)
- unc-25 (Glutamate decarboxylase;Glutamate decarboxylase 1)
- unc-40 (Netrin receptor unc-40)
- unc-5 (Netrin receptor unc-5)
- unc-73 (CRAL-TRIO domain-containing protein;DH domain-containing protein;Rho guanine nucleotide exchange factor 26;Triple functional domain protein)
- vang-1 (Vang-like protein)

Gene set: regulation of dendrite morphogenesis (GO:0048814)
